follicular thyroid carcinoma
Homo sapiens, Alliance of Genome Resources disease annotations

A differentiated thyroid gland carcinoma that has material basis in follicular cells.

Identifier: DOID:3962
Synonyms: follicular adenocarcinoma; follicular adenocarcinomas; follicular adenocarcinoma, well differentiated; follicular carcinoma; follicular carcinoma of the thyroid gland; follicular thyroid carcinomas
Parent terms: is a differentiated high-grade thyroid carcinoma
Child terms with annotated genes: oncocytic carcinoma of the thyroid (4)
Evidence codes: IEA electronic annotation

Associated genes (3):
- PRKAR1A (protein kinase cAMP-dependent type I regulatory subunit alpha): implicated via orthology, IEA based on Prkar1a (Mmu)
- PTEN (phosphatase and tensin homolog): implicated via orthology, IEA based on Pten (Mmu)
- THRB (thyroid hormone receptor beta): implicated via orthology, IEA based on Thrb (Mmu)

Further genes annotated to more specific terms (4):
- CBX7 (chromobox 7)
- NDUFA13 (NADH:ubiquinone oxidoreductase subunit A13)
- PSMB9 (proteasome 20S subunit beta 9)
- TIMM44 (translocase of inner mitochondrial membrane 44)
